Gene group: Zinc fingers UBZ4 CCHC-type
Species: Homo sapiens
Database: HGNC gene groups
Description: The ubiquitin-binding zinc finger (UBZ) is a type of zinc-coordinating β-β-α fold domain found mainly in proteins involved in DNA repair and transcriptional regulation. Type 4 UBZs are CCHC-type zinc fingers found in Y-family translesion polymerase kappa, Werner helicase-interacting protein 1 (WRNIP1), and Rad18. References: PMID:19213613, PMID:27062441.
Identifier: HGNC group 3344
Parent terms: subgroup of Ubiquitin-binding zinc fingers

Members (8):
DCLRE1A FAN1 POLK RAD18 SLX4 SPRTN UIMC1 WRNIP1
